Gene set: Immune System Diseases
Species: Homo sapiens
Database: Harmonizome dataset HuGE Navigator Gene-Phenotype Associations
Set type: phenotype
Association: gene-phenotype associations by automated GWAS curation
Measurement: genetic association by text-mining

Genes (25):
ADAM33, CCL2, CCL5, CCR5, CD40, CFH, CTLA4, FCRL3, HLA-DQA1, IBD5, IL10, IL12B, IL1RAP, IL1RN, IL2, IL23R, LAG3, NFKB1, NHERF1, NOD2, PADI4, RUNX1, SLC22A4, SPINK5, TGFB1
